# insulin secretion involved in cellular response to glucose stimulus (GO:0035773)

Organism: Rattus norvegicus
Source: miEAA, GO Annotations indirect mature

microRNAs (2):
rno-miR-206-3p, rno-miR-433-3p
